# Fructose-1,6-bisphosphatase deficiency

Organism: Homo sapiens
Source: Orphanet rare diseases and associated genes

Fructose-1,6-biphosphatase (FBP) deficiency is a disorder of fructose metabolism characterized by recurrent episodes of fasting hypoglycemia with lactic acidosis, that may be life-threatening in neonates and infants.

Associated genes (1):
- FBP1 (fructose-bisphosphatase 1): disease-causing germline mutation(s), PMID:9382095 PMID:12126934 PMID:24007283

Identifier: ORPHA:348
Parent terms: is a Gluconeogenesis disorder; is a Disorder of fructose metabolism
